# ASCL3 (achaete-scute family bHLH transcription factor 3)

Organism: Homo sapiens
Source: ChEA3 tissue library, retina
Content: genes co-expressed with the factor in samples of this tissue

Co-expressed genes (300):
TVP23BP2, RP11-584P21.4, AC063976.2, RP3-481A17.1, RPS11P1, RP11-82H13.2, CTD-2313N18.8, SLC25A51P2, RP11-305E17.4, RP11-22C8.1, RP11-11A5.1, TRBV8-2, BTF3P14, RP5-966M1.5, FAM24A, AL133247.3, DUTP6, CTD-2010I16.1, ARL2BPP4, RP3-461F17.2, TMEM97P1, RP11-53M11.5, MIX23P2, PFN1P12, WBP1LP8,
CTAGE7P, RP11-345K9.3, RP11-210N13.1, SNRPBP1, IFIT1P1, RP3-366N23.4, RP11-90P5.1, CICP3, UBE2FP3, AC009237.11, CFAP276, AC073415.2, RP11-368P15.2, RP1-13D10.3, RP3-468K18.6, RP11-422P24.9, ANKRD54P1, STX6, DYNLT2, GPR135, RP11-504G3.4, CYCSP10, RP11-410L14.1, RP3-382I10.3, SNX30,
AC069282.6, AC011290.5, CTD-2083E4.5, RP11-530A18.1, RP11-478C6.2, SUDS3P1, CDH12P2, RP11-263K4.1, DUTP3, AC005300.5, RP11-224O19.4, COX6B1P5, RP11-173A6.2, RP3-382I10.7, ZFP69, AC094019.4, PRDM10, ENAH, PFN1P4, PPIHP1, RP13-580B18.2, CTD-2248H3.1, TSSK4, HMGB3P4, RCC2P6,
GGTLC4P, RP11-6B6.3, FABP5P6, RP11-63K6.1, RPL35AP23, RP11-529F4.1, RP11-478C6.5, NMTRQ-TTG12-1, LRRFIP1P1, PANK3, NIPA2P1, AC079355.1, RP11-641C17.3, MAP4K5, RP11-1305N21.3, R3HDML, OCLM, ROBO2P1, RP11-415I12.2, ANKRD20A10P, RP11-848G14.2, OSBPL9P5, RP11-490K7.4, FBXL21P, DEUP1,
RP1-172I22.1, RP11-637O19.3, CTC-422A18.2, FAR2P3, RP11-777F6.3, RPS3AP17, RP5-1173I20.1, RNF113B, DUX4L1, DUX4L2, DUX4L3, DUX4L5, DUX4L6, RP11-415H23.4, DEFB133, RP1-39G22.4, RP11-144O23.22, PHOSPHO2, PHB1P9, SEC63P2, TAF1A, RP11-91P24.3, RPL31P52, AP000648.6, RC3H2,
RP11-602M11.4, AC080002.1, TOMM20L, RPL23AP92, RP11-30L15.4, TUBA3D, DAPK1, CTD-2278B20.1, PAQR3, RP11-15K19.2, RPL7P40, GLUD1P3, RP11-269M20.2, RP11-706C16.13, RP3-481F12.1, C8orf44, RP11-371E8.4, TRIAP1P1, RP11-712C19.1, ANKRD18EP, SET, MTND4P15, RP11-270L13.1, CYCSP8, FOXD4L1,
AC006499.4, PDS5A, THAP2, NDUFS6P1, AURKAP1, CTD-2560C21.1, TTC36, RP11-586E1.1, AC006499.1, RP11-517B11.6, GPR19, TGIF2P1, RP11-27M5.1, RP11-392O18.2, RP11-499P1.1, TGFBR1, GTF3C4, RP11-534P19.1, RP11-458I4.2, FRG1KP, CTD-2313N18.7, RP11-472F14.4, KRT18P37, MFN1, SNX18P25,
HLTF, RP11-133N21.7, RPL30P7, PCDHA7, MTND1P36, TEX21P, CD27, RP11-49G2.4, AP001187.11, FAM217A, SUMO2P14, RP11-479I16.2, SCOCP1, RP11-708L7.9, VN1R82P, MAP4K4, RP11-18B3.2, CELF1, NUDT19P3, FBXW2, KNOP1P4, CDCA4P1, GS1-124K5.8, MTCO3P15, TSACC,
RP11-974F13.1, CIMIP2C, RP11-12A20.4, CTD-2007F2.1, RP5-966M1.7, CCDC112, OSTCP1, RP4-668E10.2, OR13Z3P, CTD-2302E22.5, ARAFP3, DCAF12, ELOCP19, NR5A1, FAM117B, RSL24D1P1, RP11-423F24.3, ZSWIM2, MTMR2, TMED10P1, PP2D1, RP5-1142J19.2, FOXD4L4, NDUFA3P3, RP13-225O21.5,
ZNF602P, RP11-810D13.1, AC005752.10, ZNF852, RP11-819M15.1, RP11-493G17.4, RP11-536L3.4, FKBP1AP3, ZSCAN12P1, RPL39P26, RP11-801G16.2, CYCSP4, RP11-462B18.3, RPL7P39, RPSAP41, RP11-109L13.5, AL162151.3, RP11-406A20.5, TNKS, AC243790.1, AC006987.4, AC064850.4, OR2W6P, MISFA, RP11-32P22.1,
CYCSP29, CNOT6, TRBV22OR9-2, RP11-667M19.9, C2orf68, IGKV1OR9-2, SYNCRIP, ZHX1-C8orf76, RP11-214O14.1, RP11-5A11.1, ACTL8, RP11-27I1.4, RP11-378J18.6, RP13-685P2.7, RP11-406H23.5, CRYZP2, PFN1P8, RP13-685P2.8, NEK3, SOS2, AADAT, SOS1, AC024937.6, RPS15AP3, PRPF40A,
PROX2, RP11-263C24.3, RP11-39E3.4, RP11-484M3.5, AC005154.8, TUBE1, EDDM3CP, RP11-484D2.3, RP11-159H10.1, MED28P2, SLC39A10, HMGN1P15, RP11-29H23.7, FUT4, RP11-375D13.1, LMO4, DUTP1, PSMA3P1, RP1-66H9.1, BMP8A, MED23, RP11-366M4.11, CHD1, TRAF6, RP11-390G14.1
